GO term: carbamoyl-phosphate synthase (ammonia) activity
Species: Bos taurus
Database: Gene Ontology annotations
Description: Catalysis of the reaction: 2 ATP + hydrogencarbonate + NH4+ = 2 ADP + carbamoyl phosphate + 2 H+ + phosphate.
Identifier: GO:0004087
Synonyms: carbamoyl phosphate synthase (ammonia) activity
Parent terms: is a ligase activity, forming carbon-nitrogen bonds
Aspect: molecular function
Evidence codes: IEA electronic annotation

Genes annotated directly (2):
- CAD (carbamoyl-phosphate synthetase 2, aspartate transcarbamylase, and dihydroorotase): enables, IEA
- CPS1 (carbamoyl-phosphate synthase 1): enables, IEA
